Organism: Mus musculus
Source: miEAA, GO Annotations indirect mature

microRNAs (32):
mmu-miR-1192 mmu-miR-129-5p mmu-miR-136-5p mmu-miR-149-5p mmu-miR-15a-5p mmu-miR-17-5p mmu-miR-181a-5p mmu-miR-185-5p mmu-miR-1931 mmu-miR-19b-3p mmu-miR-1a-3p mmu-miR-206-3p mmu-miR-222-3p mmu-miR-223-3p mmu-miR-24-3p mmu-miR-26a-5p mmu-miR-297a-5p mmu-miR-31-5p mmu-miR-324-3p mmu-miR-340-5p mmu-miR-3473a mmu-miR-34b-5p mmu-miR-363-5p mmu-miR-425-5p mmu-miR-450b-5p
mmu-miR-495-3p mmu-miR-541-5p mmu-miR-741-3p mmu-miR-758-3p mmu-miR-7b-5p mmu-miR-882 mmu-miR-9-5p

microRNA set: intermediate filament (GO:0005882)
